Gene set: Meiotic recombination initiation complex
Species: Homo sapiens
Database: Enrichr library Jensen COMPARTMENTS
Set type: proteins located in a subcellular compartment
Resource: http://compartments.jensenlab.org/

Genes (19):
- SPO11 (SPO11 initiator of meiotic double strand breaks)
- DBF4 (DBF4-CDC7 kinase regulatory subunit)
- SWI5 (SWI5 homologous recombination repair protein)
- SLC39A2 (solute carrier family 39 member 2)
- PAPSS1 (3'-phosphoadenosine 5'-phosphosulfate synthase 1)
- RREB1 (ras responsive element binding protein 1)
- UBE2D1 (ubiquitin conjugating enzyme E2 D1)
- SAE1 (SUMO1 activating enzyme subunit 1)
- SLC39A4 (solute carrier family 39 member 4)
- SKIC8 (SKI8 subunit of superkiller complex)
- CDC7 (cell division cycle 7)
- APPL1 (adaptor protein, phosphotyrosine interacting with PH domain and leucine zipper 1)
- ATR (ATR checkpoint kinase)
- TRIP13 (thyroid hormone receptor interactor 13)
- MRE11 (MRE11 double strand break repair nuclease)
- SETD1A (SET domain containing 1A, histone lysine methyltransferase)
- RAD51 (RAD51 recombinase)
- RAD50 (RAD50 double strand break repair protein)
- FPR3 (formyl peptide receptor 3)
